Disease: Winchester syndrome
Species: Homo sapiens
Database: Alliance of Genome Resources disease annotations
Description: A syndrome that is characterized by a loss of bone tissue particularly in the hands and feet.
Identifier: DOID:0080696
Synonyms: MMP14-RELATED CONDITION; Winchester disease; Winchester-Grossman disease; Winchester-Grossman syndrome; WNCHRS
Parent terms: is a osteoporosis; is a syndrome; is a Osteolysis; is a Growth Disorders; is a Contracture; is a Multiple Abnormalities; is a Corneal Opacity
Evidence codes: IAGP association of genotype and phenotype

Associated genes (1):
- MMP14 (matrix metallopeptidase 14): implicated, IAGP
